Kinase: SMMLCK (myosin light chain kinase)
Species: Homo sapiens
Database: KEA3, The Kinase Library library
Content: substrates predicted from peptide-array kinase motifs

Predicted substrates (902):
KCNK2, TBC1D4, C2CD2, JADE2, PLXNB1, BRWD3, KIF13B, CCNY, SPIRE1, CLK1, HIRA, GPBP1, PDE4D, TP53RK, IRAG1, MYL11, JAKMIP3, VASP, KCTD5, ROCK2, RBM15B, REM2, PHC2, SIPA1L1, HSD17B11,
PBRM1, SIK2, CGNL1, SCAF1, BRWD1, ATR, CCAR2, RPL34, PFKFB2, BORCS6, MBOAT2, PRPF8, MAP3K11, ZNF691, PRL, REM1, VTN, COPRS, RASAL3, RPTOR, ZFR, TRPV1, ATL2, SRSF12, TBC1D30,
ANKRD27, TNNI3, CACNA1B, TMEM217, PIK3CD, LIPE, SARM1, ZNF106, LRP2, POU3F2, CDK13, H3C15, ULK1, MYD88, KDM3B, CREBBP, ARHGAP27, ERF, KAT6A, DGKZ, ALKBH5, PLEKHA3, ARHGAP11A, PRKD3, CCDC120,
MAST1, KIF23, SALL3, RPS6, CDC42EP1, RASIP1, LRRFIP2, CLK3, PAWR, FCHO1, RASAL2, THRAP3, RGS14, LIMCH1, GPATCH8, SOWAHA, SH3PXD2A, ERBB2, NCBP1, CIC, SUPT16H, ARHGAP23, EML3, MTMR10, BAIAP2L2,
SIK3, SRSF10, TTN, RAB25, SMN1, NCOA6, PPP1R8, RIMS2, HNRNPU, KDM1A, GNA13, SECISBP2L, WWC3, CDC25A, INVS, KCNAB2, SPN, HSPB1, TEX2, IL1A, GTF2I, DPYSL2, PSEN1, MCM5, MPIG6B,
EXOC3L4, RASGRP3, MMP14, H3C13, CD74, AKNA, PRICKLE2, H2BC4, TOR4A, ARHGEF38, RACGAP1, WNK4, CHN2, RPL28, GPR183, SSTR5, DENND2A, FLNC, RUNDC3A, AKAP9, ULK2, CCDC86, ARID4B, KCNN2, MARK1,
MVD, NHSL3, SRCAP, PRKCA, CCDC80, RYR2, PLEK, CHERP, PLEKHG5, DAPK3, ASH1L, CBLL1, PDE4C, IRF2BPL, ARHGAP22, PRDM2, H2BC3, ATF1, RAPGEF2, ARHGAP21, SRRM2, MYO3A, SNX2, KCNK9, EPB41L3,
ABCB1, NCAPH, MATR3, GDPD5, RRAD, SKI, GABRB3, TMED8, NCAPD3, SIAH1, DMAP1, PAK3, PELI1, H3C12, NCOR2, HEXIM1, ARHGAP35, H2BC8, PSMA2, DNAJC1, EML4, BCL2L11, PABIR2, GATA4, PRKAR2B,
KIF14, GEMIN2, ZNF337, STAG2, FOXP1, PLCL2, RIMS1, MLXIPL, ARID4A, DSN1, SCARF1, SNAP25, SLF2, APOBEC3B, BOD1L1, AURKC, PTPN14, CTBP1, ARHGAP9, RNF157, SNIP1, KCNK3, LMNA, CACNA1C, PLEKHA6,
CABLES1, RGS18, CEP295, PANK2, KCNJ1, MB21D2, CYS1, HELLS, PTPN12, CLK2, TTC14, TNFRSF1A, NUP133, ARHGAP6, POU2F1, H3C2, LEMD2, PPP2R5D, ARHGAP39, STAR, LTF, BAHD1, PLEKHG2, CASKIN1, EPS8L1,
DDX41, DIDO1, FAM110A, ARHGEF17, GNA12, SYNE2, EPB41L4B, DUOX1, GRWD1, MYBBP1A, GOLGA8K, RBM15, TRIM3, KAT5, MAP3K2, KIF2C, HUWE1, SLC14A2, PI4KB, SAP30L, PDZD2, SLC3A2, SON, UBR2, RPL18A,
MYH7, GPR15, AGAP3, H2BC5, H3C7, DYNC1LI1, SLC8B1, NDEL1, YJU2B, KCNK5, SAMSN1, MTUS1, MGA, AURKB, ZNF609, TAF15, HID1, SLA2, ARCN1, KLC2, PITPNB, H3C3, PATL1, BRPF1, PCM1,
DENND5B, PRPF38B, CHD8, GATA3, MIIP, SELENON, ADD2, ADRB2, USP13, MEF2D, MDM2, MCTP2, CLK4, MITF, ZNF507, SMC4, PIGB, IRAG2, MAPKAP1, PDE10A, IMMT, ACTL8, SF3B1, GOLGA8J, CDR2L,
KIF2A, PLXNC1, XAF1, PLIN5, ERCC6L2, TSPYL2, KLF5, DEPDC5, PPP1R12C, H2BC10, MST1R, NHS, DDA1, CHEK1, DCLRE1A, ARHGEF26, EP400, SLX9, NGEF, DIAPH2, IRS1, HMBOX1, TESK2, SETD1A, CENPO,
DLC1, SYN1, SRRM1, SNX1, TNFRSF19, GRAP2, TATDN2, PYGO2, JMY, DAPK2, TBC1D1, KLC4, STK11, CAMKK1, PHACTR2, ROCK1, CAD, PDE4A, GABRB1, GCOM1, ZFP91, KCTD8, TJP3, TMEM177, HELZ,
NCF4, BNIP3, RAPGEF6, JUP, CHD2, ANO6, MAST2, H3-3B, LRRFIP1, DNTTIP1, CDC42BPA, DTL, PLEC, SRF, CDC26, EPS15L1, NBEAL2, AKT1, MCOLN1, SCAP, HASPIN, PRKDC, PRKD2, MYO18A, PRICKLE3,
FXYD1, UBE2O, SETD2, RALGAPA1, EOMES, BEST1, PPP1R12A, AURKA, GTSE1, H2BC11, NADK, KDM5A, POLR3C, UBE3A, RNF19A, H3C6, ZBTB44, GAS2L1, PDE3A, CDKN1A, EPRS1, ARMC1, SRGAP1, ARHGEF7, TP53BP1,
PLEKHO1, PFKFB3, HEATR3, ZNF687, FRY, MYH8, PRR5, PPHLN1, BTK, ATP1A1, GPR174, TPH1, NELFA, LARP1, PARD3, GOLGA8M, INTS3, CENPA, H2BC9, NXF1, LURAP1, ZNF512B, SSH3, P2RY2, EMD,
LRCH3, H2BC21, EGFR, CEP170, BMP2K, SUN1, SP100, PIMREG, CDK14, ZCCHC17, SRSF2, H3C1, MEX3C, SENP2, NSD2, ARFGEF2, KNL1, EHBP1L1, PABIR1, TERF2IP, DOCK7, GFPT1, KLF2, TRPM4, ANKRD34B,
SUCO, THOC5, MTSS1, LPAR1, MLPH, RGS3, RECQL4, PPIP5K2, RARA, TFEB, RNF111, PIANP, POU5F1, PDE4B, RASSF1, AEBP2, PHF20, APOBEC3G, NAIP, ANKRD2, FNBP1L, PLN, SLC6A2, PPP1R1B, PDE11A,
GPR161, SYMPK, PPP1R11, CDCA2, BEGAIN, MPHOSPH8, SUGP2, PREP, RPL15, PML, RASGRP1, FRMPD3, LLGL2, WNK1, NDE1, PKLR, SMAD3, RASGRF1, SNX3, JPT1, PLD1, MIDEAS, STK24, CCPG1, NCOR1,
GOLGA3, CCM2L, LRP6, CRYBG3, ZNF518A, TRPV6, CLASP1, PPFIBP1, RHBDF2, NEBL, IER2, KCNH2, ADRA1D, NUFIP2, CLASRP, PHF24, RBM8A, LRRC28, EVI5, GPSM2, NF1, SUPT6H, BRAF, DCAF10, SHANK3,
SPEG, CASP9, ZFP36L1, H2BC13, OPRM1, CARD9, KDM2B, MYO1E, NEO1, H3C4, CRYBG1, H3-3A, ORAI1, PLK1, P4HA1, ARHGAP20, RSBN1, ATF7, TFE3, MS4A1, CCAR1, GOLGA8T, EIF3A, ZC3H13, RASGRP2,
RGCC, IRS2, CCDC88A, SYNM, CDKN1B, DESI1, SSH1, MYH1, SF1, PLCG2, PCGF2, DVL2, BRD1, SPEN, PRKD1, TACC3, MRM2, MARK3, RUFY1, CAAP1, RBM34, SUN2, SBSPON, NRIP1, CGB5,
PARP10, PLEKHG3, DEPTOR, CDK16, CHD1, SIPA1L3, PLPP7, TACSTD2, PATJ, NUMBL, FOXO4, FAM47A, EZH2, RARG, CRACDL, SORBS2, P3H3, RAF1, CBARP, SLC12A5, RND3, MYO1F, AHNAK, CDC25B, KCNAB1,
ARHGAP31, KAT7, USP40, KRTCAP3, CREBZF, NAV1, PAK6, FLNA, COL16A1, KCNN3, BNC1, SAV1, HEXD, PYGL, GABRB2, TRIM17, MALT1, HBP1, MN1, PPP1R3G, CDC27, FRYL, CDCA7, CDK12, BRSK2,
BAHCC1, ANKRD33B, HIPK2, MYO9B, URI1, KIF4A, ATOSB, LIMK1, ZNF212, SASH1, TUSC2, PPP1R17, CHRND, LMO7, ESR2, GON4L, H3C14, PTPDC1, PPP1R13L, MYO10, TRA2A, H3C11, ADGRG6, APTX, ATF7-NPFF,
S1PR1, TWIST1, H3C8, H2BC7, UBR5, ZNF318, TBX21, FASN, ETV1, SLC18B1, H2BC6, GPBP1L1, SNX12, MEPCE, GHDC, GFPT2, KCTD15, MYOF, MORC3, SACK1G, CARD11, KMT2A, MYH2, CDK18, TFRC,
PKD2, MARCHF7, DGAT1, MSANTD4, DEPDC1B, MAP4K4, EMSY, CD163L1, WRNIP1, PRDX5, PYGB, KANK1, RSF1, ANKRD34A, AGAP2, DLG5, DRD2, IRF2BP2, PHLDB1, ORC1, DR1, H2BC12L, H2BC18, MPZ, LATS2,
PLEKHA5, RAP1GAP2, TNIK, SYTL4, AKAP12, NLRP3, PDCD4, PLCL1, PPP1R1A, MKI67, KLF4, RBBP6, H2BC12, STK11IP, DCLRE1C, GRK7, WBP1, POLR2M, ZC3H11B, H3-4, TAGAP, ZFC3H1, IL2RA, DMXL1, CCR7,
HSP90AB1, EPS8L2, ADD1, NET1, CDK17, DDX20, ADRB1, CUX1, HERC1, FHOD3, MARK4, CTDSPL2, KSR2, H2BC15, SNPH, H3C10, CREB1, SACK1E, ESR1, PDE3B, AICDA, GAB2, PITPNM2, OSBPL3, MICAL3,
DISP2, OBSCN, MCOLN2, CERK, PLIN1, CGB3, RIC1, RIPOR2, CYTH2, CHAF1B, RIF1, BRCA1, GPATCH2, ARHGAP15, CFTR, SLC6A15, FKBP15, GUCA1B, STIM1, KMT2B, SSH2, LIMK2, SH2B3, TRPC1, PHF3,
MINDY4, GATA2, GOLGA8H, TPR, LYAR, RIPK1, ZC3HAV1, LRRC41, TBC1D9, AQP2, LYST, HPS5, DLG1, CTNNB1, BAG6, MAZ, PROB1, USP34, JPH1, PLPP6, CHKB, WDR62, EI24, HIVEP1, NUMB,
H3-7, OSBPL5, IQGAP2, GRHL1, AR, DMXL2, CTR9, ALPK3, MINK1, PREX1, PCNT, SYTL1, RAI14, TRPC6, NAV2, NUDC, TRA2B, TTC39B, DNAJC8, TMEM131, PIP5K1C, RASD2, STRADA, LARP4B, PRR14L,
RASSF4, ARRB1, LRPAP1, PIGX, SAPCD2, CEP128, TRPS1, INCENP, SOX9, PYGM, RAB18, PHACTR4, DSP, GRIN1, ASPM, AATF, NCF1, RIMS3, BAZ1B, PRM2, PIKFYVE, ABLIM1, FRMD4B, ZFP36L2, PACS1,
SLAIN2, WDR81, H2BC14, MICALL1, RBM5, KIAA1671, NUMA1, LYL1, JMJD6, PRDM1, SMN2, PPP1R1C, FOXP4, RBSN, PNN, POU2F3, LIN9, CGB8, SLC26A4, ELF3, CHORDC1, PPP1R12B, ZC3H11A, ETV5, KCNA1,
TRPC3, MAP3K7
